Organism: Homo sapiens
Source: Gene Ontology annotations
Aspect: biological process
Evidence codes: IDA direct assay

Genes annotated directly (2):
- SLC7A1 (solute carrier family 7 member 1): involved in, IDA (has target start location external side of plasma membrane; has target end location cytoplasmic side of plasma membrane; occurs in basolateral plasma membrane) PMID:11891586
- SLC66A1 (solute carrier family 66 member 1): involved in, IDA PMID:22822152

GO term: lysine transport
The directed movement of lysine, 2,6-diaminohexanoic acid, into, out of or within a cell, or between cells, by means of some agent such as a transporter or pore.
Identifier: GO:0015819
Parent terms: is a basic amino acid transport; is a L-lysine transport
